# spermatogenic failure 8

Organism: Xenopus laevis
Source: Alliance of Genome Resources disease annotations
Evidence codes: IEA electronic annotation

A spermatogenic failure that is characterized by autosomal dominant inheritance of azoospermia or moderate to severe oligozoospermia that has material basis in heterozygous mutation in the NR5A1 gene on chromosome 9q33.

Associated genes (2):
- nr5a1.L (nuclear receptor subfamily 5 group A member 1 L homeolog): implicated via orthology, IEA based on NR5A1 (Hsa)
- nr5a1.S (nuclear receptor subfamily 5 group A member 1 S homeolog): implicated via orthology, IEA based on NR5A1 (Hsa)

Identifier: DOID:0070169
Synonyms: SPGF8
Parent terms: is a autosomal dominant disease; is a spermatogenic failure
